# r7 part of spinal vestibular nucleus

Organism: Mus musculus (genes given as human orthologs)
Source: Harmonizome dataset Allen Brain Atlas Adult Mouse Brain Tissue Gene Expression Profiles
Set type: tissue
Association: gene-tissue associations by differential expression of gene across tissues
Measurement: gene expression by in situ hybridization

High expression (251):
NRL, ASB12, ZKSCAN2, KCNJ11, MVB12B, SHC4, TAS2R46, POLR2F, ADAM32, UBE2R2, TYMS, ARHGAP29, SLCO1B3, MMP2, CCT7, IDO1, SMC1A, FUCA1, RXFP4, TCIRG1, FAM161A, PLEKHN1, LRRC3C, ST13, HEPACAM2,
ZNF605, LSP1, FKBP2, ITPR2, VAMP8, PAX8, NDUFS1, C1QBP, LOC100129361, TTC9, CBLIF, TRIM72, SLC25A40, DMXL1, OCEL1, OLR1, ARL4C, CCDC174, TTC33, TRIM60, DNAJB14, MGRN1, ZNF326, SMIM19, LRRC52,
EXOC2, KCNJ1, ACBD3, CREB3L1, NCCRP1, NOD1, ZBTB49, ING1, QTRT2, LLGL1, ACRBP, INSR, CORO6, CC2D1B, BABAM1, TIMM17A, NDUFA10, PTPRC, GALNT12, ELMOD2, RUVBL2, CCDC42, FUT9, KLB, APOOL,
HOXB2, LPCAT2, POFUT4, PTGES3L, ATG3, IL17D, RNF4, SALL4, LAMA1, CAMTA1, COL4A6, RGP1, EIF2A, CNTD1, TCAF2, KCNJ13, PAX7, RAB32, FOLR1, TMEM252, DEF6, SYMPK, SIAH2, PKN3, KRT5,
BRCA1, KIF2B, MAP2K7, SMCO2, GIMAP1-GIMAP5, SDR16C5, ACOT4, SP7, TSPO, ITGAX, PTRHD1, KBTBD3, ITPKB, CACNA1S, ZNF518A, ECI2, ASPG, PROX2, HOXA5, TLR5, TSEN54, SQSTM1, UPP1, ODF1, UQCC6,
PKP1, FARSB, FOXD2, FANCM, SAXO6, TYW2, SIPA1L2, PSMD7, CPEB3, IGSF23, ZNHIT1, MRPL34, STPG3, TECRL, TRPV6, KIAA2013, URGCP, PKD1L3, FES, MECR, MTO1, IRAK1BP1, SLC60A2, PIGQ, CAPN7,
ALMS1, ACAD9, LAMB1, PPHLN1, HOXC4, DRAM2, PLEKHM2, OR51E1, SLC6A16, PITRM1, CNTNAP1, DUSP28, YTHDF3, EIF5B, HOXA2, PGP, SEC16B, MRPS6, LYZL6, DEPDC5, FLT4, ESS2, TMEM65, USP34, RFT1,
ACAA2, FGFR2, GHRH, ECRG4, KCNA7, PIGO, VDAC1, SIGLEC8, TRPV4, GJA3, DIPK1A, UBL3, DHRS3, ALPL, BRS3, ATG14, IL21R, SCGB3A1, SHLD2, ADAMTS3, LGALS3BP, OR51S1, B9D1, MTUS2, GSC,
SPAG9, TMEM169, SCRN2, AURKB, PDLIM4, TSC1, SLC25A25, RGS10, CLN8, CRYZL1, OR52J3, XPA, R3HDML, ZNF444, CFDP1, MRPL10, TRMU, TRADD, CACNA2D4, SPAG4, SUCNR1, C9orf50, PIGB, OOEP, TMEM267,
OSM, HMX1, FBN1, WTAP, TMEM208, CST3, CMC1, CTSB, COMTD1, LIN54, GPR157, GPX5, MYO5C, CPVL, B2M, GSKIP, STAB2, NFYC, CEP70, ARFGEF1, THOC7, HSD17B7, NSD1, ABCA7, MMRN2,
FKBP14

Low expression (259):
PELI1 ENOX1 ATP11B ARG1 FMO2 TXNDC11 OPLAH SRPK3 LLGL2 CRY2 ARID1B TBC1D13 SMPD4 TGFBR1 MATN4 NEDD8 CCNB1 CCNB2 BCAT2 CYP17A1 TRIP13 FERMT1 NR3C1 FGF3 QPCT
IFT38 GPR4 MPO PSMD3 MTMR9 LIX1 XYLT2 ROPN1L PDILT MIS12 OR13C8 PXK OR2T8 DHFR SLTM TAF12 MAS1 IKZF4 ATG13 SLC15A2 NEK7 BACE2 CASP7 CDC42EP2 OSGEP
MND1 DCTN6 SELENOK LRRC3B PLOD2 PIP5K1B SSR3 PLPPR5 DCAF12 DCXR SRPX2 ATPSCKMT SPINK1 DYNC1LI1 PTGER2 ZFP42 P4HA1 ME2 PRR12 FERRY3 DAPK2 MTERF4 WDR5 CINP ACOT8
PDIA2 FOXD4 RGS14 EXOSC7 RTN4RL1 WIPF1 SPSB2 ADPGK GMEB1 TRPS1 B3GALNT1 SLC36A2 AQP3 TWSG1 FTSJ3 PECR CNPY4 PCK1 RFC3 CBFA2T3 CRIM1 MICAL1 ADAMTS15 NCK2 ZBTB2
UBE2A GTF2A2 NME4 GNG4 NSF RAMP1 PARD3 TMEM82 USP4 PTGS2 KCNG3 CNOT6L DNAJA4 EXOC6 UBE2T CD68 NRAP MYOM3 PTRH2 PIK3C2G POLR2H MACROH2A1 GRTP1 EIF3M KANSL1
CLEC1B AFM PPRC1 MN1 SYTL4 VIPR2 GPX7 NSUN4 TRAFD1 FCSK CYBB HBS1L DAB1 CDCA7 DNMT3L EPHA7 RHOBTB2 MRPL30 RSBN1 ZNF346 EEF1B2 ADNP2 REG1A RCHY1 FBXW4
GCNT1 SETBP1 GATA5 RNF121 MAML3 EFCAB5 PARP8 EHD2 RNASE2 POGLUT2 KLK12 ARR3 PUSL1 TBX6 DNAJC4 CPXM2 GPS1 AADAC CNMD OR9Q1 PIERCE2 COMT HSF2 CALML5 RAD54B
FGFBP3 NEMP1 RPS21 KRAS MACIR TMC2 CYC1 RFLNB LENEP WWP2 BORCS5 DNAJB13 MIOX PRSS50 TMBIM6 ARSK EIF2S1 COG2 ADGRF1 CDPF1 ZMAT5 TMEM185B TECTA CYB561D1 APBA3
CNKSR2 ANKMY2 UHRF1 ATAD1 SLC6A3 ANAPC4 STRC CRIPTO ANGEL2 PHF14 HERC1 POPDC1 CCNG1 SOX2 SPCS1 EQTN TARS1 KRI1 PTX3 TRIB3 BARX2 SBDS RAD54L PM20D2 UBE2H
IL13RA1 SDCCAG8 FYN GPRC6A OR52I2 TMEM79 CBX2 NR2F1 STAT5B MYO9B RSPO3 SPATA6 FOXA3 C14orf180 ASGR2 RNPC3 CPA5 UQCRQ ARRDC5 RAB24 F3 SLC6A6 HSD17B10 COMMD3-BMI1 EMC3
YIPF5 PLEKHA2 KATNAL1 EGLN2 VPS52 RTL6 MLF2 TAGAP SHMT1
